# Mre11 complex

Organism: Mus musculus
Source: Gene Ontology annotations
Aspect: cellular component
Evidence codes: IBA biological aspect of ancestor; IDA direct assay; IEA electronic annotation; ISO sequence orthology; ISS sequence or structural similarity

Trimeric protein complex that possesses endonuclease activity; involved in meiotic recombination, DNA repair and checkpoint signaling. In Saccharomyces cerevisiae, the complex comprises Mre11p, Rad50p, and Xrs2p; complexes identified in other species generally contain proteins orthologous to the Saccharomyces cerevisiae proteins.

Genes annotated directly (6):
- Mre11a (MRE11A homolog A, double strand break repair nuclease): part of, IDA PMID:18854157; IEA; ISO; IBA
- Sp100 (nuclear antigen Sp100): colocalizes with, ISS; ISO
- Csprs (component of Sp100-rs): colocalizes with, ISO
- Mrnip (MRN complex interacting protein): colocalizes with, ISS; IEA; ISO
- Nbn (nibrin): part of, IDA PMID:18854157; IEA; ISO; ISS; 1 more
- Rad50 (RAD50 double strand break repair protein): part of, IDA PMID:18854157; IEA; ISO; IBA

Identifier: GO:0030870
Synonyms: MRN complex; MRX complex; Rad50 complex; RAD50-MRE11-NBN complex; Rad50-Rad32-Nbs1 complex; RMX complex
Parent terms: is a nuclear protein-containing complex
